Igdcc4
Mus musculus, miEAA, NPInter mature

microRNAs (8):
- mmu-miR-1197-3p
- mmu-miR-299a-3p
- mmu-miR-322-3p
- mmu-miR-690
- mmu-miR-743a-3p
- mmu-miR-743b-3p
- mmu-miR-759
- mmu-miR-92a-2-5p
